# cerebellar granular layer development

Organism: Mus musculus
Source: Gene Ontology annotations
Aspect: biological process
Evidence codes: IMP mutant phenotype

The process whose specific outcome is the progression of the cerebellar granule layer over time, from its formation to the mature structure. The granular layer is the innermost layer of the cerebellar cortex. This layer contains densely packed small neurons, mostly granule cells. Some Golgi cells are found at the outer border. Granule neurons send parallel fibers to the upper molecular layer, where they synapse with Purkinje cell dendrites. Mossy fibers from the pontine nuclei in the white matter synapse with granule cell axons, Golgi cell axons and unipolar brush interneuron axons at cerebellar glomeruli in the granule cell layer.

Genes annotated directly (3):
- Mdk (midkine): involved in, IMP PMID:10096022
- Faim2 (Fas apoptotic inhibitory molecule 2): involved in, IMP PMID:21957071
- Ttbk2 (tau tubulin kinase 2): involved in, IMP PMID:26323690

Further genes annotated to more specific terms (16):
- Igsf3 (immunoglobulin superfamily, member 3)
- Ulk1 (unc-51 like kinase 1)
- Nfix (nuclear factor I/X)
- Cbln1 (cerebellin 1 precursor protein)
- Grid2 (glutamate receptor, ionotropic, delta 2)
- Prox1 (prospero homeobox 1)
- Nav2 (neuron navigator 2)
- Cend1 (cell cycle exit and neuronal differentiation 1)
- Kif14 (kinesin family member 14)
- Ccdc134 (coiled-coil domain containing 134)
- Atp2b2 (ATPase, Ca++ transporting, plasma membrane 2)
- Nrxn1 (neurexin I)
- Ophn1 (oligophrenin 1)
- Serpine2 (serine (or cysteine) peptidase inhibitor, clade E, member 2)
- Wnt7a (WNT family member 7A)
- Kndc1 (kinase non-catalytic C-lobe domain (KIND) containing 1)

Identifier: GO:0021681
Parent terms: is a animal gross anatomical part developmental process; part of cerebellar cortex development
Child terms with annotated genes: cerebellar granular layer morphogenesis (15); cerebellar granular layer maturation (1)
